Organism: Danio rerio
Source: FishEnrichr library GO Biological Process GeneRIF
Set type: genes linked to the term through PubMed papers that mention both

Genes (9):
- dlx3b (distal-less homeobox 3b)
- dlx4b (distal-less homeobox 4b)
- eda (ectodysplasin A)
- edar (ectodysplasin A receptor)
- fgf10a (fibroblast growth factor 10a)
- fgf3 (fibroblast growth factor 3)
- fgf8a (fibroblast growth factor 8a)
- tfap2a (transcription factor AP-2 alpha)
- tfap2c (transcription factor AP-2 gamma (activating enhancer binding protein 2 gamma))

Gene list: ectodermal placode formation (GO:0060788)
